# toll-like receptor 9 signaling pathway

Organism: Homo sapiens
Source: miEAA, miRPathDB GO Biological process mature

microRNAs (2):
hsa-miR-146a-5p hsa-miR-21-5p
